Organism: Homo sapiens
Source: DoRothEA, low-confidence levels D and E
Confidence scale: A (highest, curated) to E (lowest, predicted from motifs or co-expression)

Confidence E, positive mode of regulation (383):
MARCHF10 TNP1 NUPR2 TMEM270 NR1H4 FGG SPATA22 REG3G SLCO1B1 GGTLC1 MYOD1 CMTM2 DDX4 FAM81B CNTN5 AKAP4 CCDC70 ALPI SERPINA4 HDGFL1 ATOH1 SLC10A2 KRTAP4-9 MROH2A HEMGN
GAPDHS UNCX CYP2C18 LCE6A SPRR4 SMCP SPACA1 TMCO5A LRRC10 POU3F4 TM4SF5 PMCH CASR SPATA16 FDCSP MUC17 CGA KRTAP4-6 KRT38 GARIN3 MBL2 KRT85 KRTAP4-7 SLC25A31 SOHLH1
ACSBG2 IL36A PRR30 CCIN KRT33B AHSG SHD LEMD1 ISX ACTL9 SMCO1 TEX35 BANF2 GPR6 CCDC42 KRTAP3-2 SPEM2 TMIGD1 HTR5A HAPLN1 DEFB123 FMR1NB CCDC33 STATH SPMIP9
UGT2B10 SRD5A2 WDR87 NUTM1 SPATA3 C8B C3orf22 HMGB4 SPRR2A CLPSL1 CYP11B2 PDHA2 KRTAP8-1 IGFL1 SPZ1 SHCBP1L MYH7 CPA5 C16orf78 LHX1 C8A PLPPR5 KRT35 FAM163A ADGRG7
FSHB MYH8 DRC7 OTOP2 FETUB LCE2D PTH KASH5 ZBBX NR5A1 DNAJB8 MROH2B ADAM29 TMEM132D KRTAP9-4 KRTAP4-8 KRTAP3-3 CTXN3 HAO1 PRL ZPBP RFX4 DMRT1 ZIC5 LCE1D
CRH CABS1 SAA4 GUCA2B KLK2 TCP11 CCDC187 SPINK2 ZPBP2 KRT25 LYPD4 GSTA3 ASB10 CACNG3 PGC PGLYRP2 LCE1F SERPINA7 ODAM KRT75 DEFB119 TUBA3C MSMB MUC21 APOF
CBY2 SERPINB12 MUC7 SNTG1 CAPZA3 SPRR2F C1orf105 APOA1 MARCHF11 MS4A12 FNDC8 GH1 CFHR5 BPIFB2 PADI3 TEX15 CCDC54 WT1 CIMIP4 RNF151 ADH7 C12orf42 CRISP2 CETN1 KRTAP11-1
ADAD1 PPP1R2C CCDC185 PPP3R2 TEX26 RNF113B GC DEFA5 BMP10 GKN1 ABCG8 SERPINA6 LCE3D GUCA1A SPACA4 FOXL2 NOL4 KLK3 AQP12B TEX55 SPEM1 F9 GSTA2 MS4A15 KRT34
KRTAP4-12 TBATA SPATA19 CYLC1 IRGC FATE1 NXPH1 REG1B AWAT2 ACRV1 SLC17A6 ANKRD30A SLC32A1 GALNTL5 PDILT ADAM30 TXNDC2 LHX3 BPIFC CYLC2 SERPINA11 KRTAP9-3 SBK2 LGALS7 GOLGA6L2
SLC22A6 ZIC3 PLCZ1 GARIN6 UNC5D PRODH2 PGBDF AFM TLX1 KRTAP3-1 FAM187B TPD52L3 RBMXL2 IGFBP1 ITLN2 CREB3L3 AQP2 C10orf90 C1orf167 CIMIP1 SMR3B SLC25A47 DAZL CLEC2A SEMG2
C1orf94 FSCB FEZF2 SPATA31D1 GK2 SPATA12 TBC1D21 TSBP1 FGB BARHL2 AGXT2 SALL3 CSN3 CYP11B1 UGT2B17 CCER1 KRT27 CD5L BOD1L2 TCL1A ABCC12 SEMG1 PPP1R17 PGK2 NKX2-3
RPL10L CPN1 CLC IQCF3 BPIFA1 CALML3 TTC29 PRM2 APCS GTSF1L SYNGR4 CDX2 CACNG2 IQCF1 RAET1L HCRT MS4A3 LDHC RSPH6A KRTAP1-5 CCDC196 TSPAN16 HCN4 DNAI2 ATP4B
MT4 C16orf82 KRTAP1-1 TFF1 KRT82 GARIN5B SPACA7 SERPINB11 KRTAP1-3 TSHB KRT83 UMOD SPMAP2 C10orf62 PAQR9 SPACA3 KRT74 SLCO6A1 TEX38 GH2 TRIM15 SPATA8 TUBA3E LCE1E PRR9
DEUP1 UGT3A1 BPIFA3 MORN5 ACTL7A PAX2 HOXD13 RBPJL APOH IL36G HSF5 PGA3 CT62 KIF2B OTX2 PRM1 UGT2B7 TBR1 DDI1 SLC17A4 SLC2A2 APOA5 PAPOLB LELP1 CSN1S1
DMRTC2 ZNRF4 SYCE3 TKTL2 SIX6 SAA2-SAA4 CST9L TEX44 KRT33A SPPL2C SI MYOG ANKRD7 PSG4 NEUROD6 UBQLN3 AMY1B SLC5A8 PDCL2 RNF17 MS4A6E TMEM235 KRT32 CHCT1 LIPF
ACTRT2 TEKT1 ACTL7B C5orf47 OTOS NR0B1 ODF1 ADAM2

Transcription factor: DMRTB1 (DMRT like family B with proline rich C-terminal 1)
